Organism: Sus scrofa
Source: Gene Ontology annotations
Aspect: molecular function
Evidence codes: IBA biological aspect of ancestor; IEA electronic annotation

Genes annotated directly (1):
- MINPP1 (multiple inositol-polyphosphate phosphatase 1): enables, IBA; IEA

GO term: inositol hexakisphosphate phosphatase activity
Catalysis of the reaction: myo-inositol hexakisphosphate + H2O = myo-inositol pentakisphosphate + phosphate.
Identifier: GO:0004446
Parent terms: is a inositol phosphate phosphatase activity
